Duchenne muscular dystrophy
Homo sapiens, Enrichr library Jensen DISEASES

Set type: genes associated with a disease
Resource: http://diseases.jensenlab.org/

Genes (21):
- AQP4 (aquaporin 4)
- CMAHP (cytidine monophospho-N-acetylneuraminic acid hydroxylase, pseudogene)
- CYBB (cytochrome b-245 beta chain)
- DTNB (dystrobrevin beta)
- GK (glycerol kinase)
- HSA-MIR-208B-3P
- HSPB7 (heat shock protein family B (small) member 7)
- LTBP4 (latent transforming growth factor beta binding protein 4)
- MIR4538 (microRNA 4538)
- MIR606 (microRNA 606)
- MYOM3 (myomesin 3)
- NOS1 (nitric oxide synthase 1)
- NR0B1 (nuclear receptor subfamily 0 group B member 1)
- PAMR1 (peptidase domain containing associated with muscle regeneration 1)
- PLEKHA3 (pleckstrin homology domain containing A3)
- SLMAP (sarcolemma associated protein)
- SNTA1 (syntrophin alpha 1)
- SNTB1 (syntrophin beta 1)
- TRPC1 (transient receptor potential cation channel subfamily C member 1)
- UTRN (utrophin)
- ZFP64 (ZFP64 zinc finger protein)
